Ticlopidine
Homo sapiens, Harmonizome dataset DrugBank Drug Targets

A thienopyridine that has formula C14H14ClNS. (Chemical Entities of Biological Interest Ontology, CHEBI_9588)

Link: http://www.drugbank.ca/drugs/DB00208
Set type: drug
Association: protein-drug associations by manual literature curation
Measurement: association by literature curation

Genes (11):
- CYP3A4 (cytochrome P450 family 3 subfamily A member 4)
- CYP2C19 (cytochrome P450 family 2 subfamily C member 19)
- CYP2C9 (cytochrome P450 family 2 subfamily C member 9)
- CYP2B6 (cytochrome P450 family 2 subfamily B member 6)
- P2RY12 (purinergic receptor P2Y12)
- CYP2E1 (cytochrome P450 family 2 subfamily E member 1)
- CYP2C8 (cytochrome P450 family 2 subfamily C member 8)
- CYP1A1 (cytochrome P450 family 1 subfamily A member 1)
- MPO (myeloperoxidase)
- CYP2D6 (cytochrome P450 family 2 subfamily D member 6 (gene/pseudogene))
- CYP1A2 (cytochrome P450 family 1 subfamily A member 2)
